metanephros visceral epithelium
Mus musculus, Alliance of Genome Resources curated wild-type expression

Identifier: EMAPA:35970
Parent terms: is a metanephros epithelium; part of metanephros
Child terms with annotated genes: visceral epithelium of s-shaped body (12); visceral epithelium of capillary loop renal corpuscle (102); visceral epithelium of maturing renal corpuscle (104); visceral epithelium of mature renal corpuscle (78)
Aspect: anatomical structure

Genes expressed here (9):
- Cdkn1b (cyclin dependent kinase inhibitor 1B): (TS22, immunohistochemistry) PMID:11218061
- Cdkn1c (cyclin dependent kinase inhibitor 1C): (TS22, immunohistochemistry) PMID:11218061
- Clic3 (chloride intracellular channel 3): (TS23, RNA in situ) PMID:33197428; (TS27, RNA in situ) PMID:33197428
- Col4a3 (collagen, type IV, alpha 3): (TS23, RNA in situ) PMID:33197428; (TS27, RNA in situ) PMID:33197428
- Htra1 (HtrA serine peptidase 1): (TS23, RNA in situ) PMID:33197428; (TS27, RNA in situ) PMID:33197428
- Nphs1 (nephrosis 1, nephrin): (TS27, RNA in situ) PMID:33197428; (TS23, RNA in situ) PMID:33197428
- Pcdhg: (TS27, immunohistochemistry) PMID:19956686
- Sema3g (sema domain, immunoglobulin domain (Ig), short basic domain, secreted, (semaphorin) 3G): (TS23, RNA in situ) PMID:33197428; (TS27, RNA in situ) PMID:33197428
- Wt1 (WT1 transcription factor): (TS23, immunohistochemistry) PMID:17615577

Further genes annotated to more specific terms (131):
Mtcl1, Vcan, Cpt1c, Podxl, Sparc, Lama5, Tle4, Susd2, Pgf, Slc31a2, Gpsm3, Plat, Tes, Nes, Lamc1, Cd2ap, Gpr176, Slc17a3, Npr3, Tsc22d1, Cdh4, Emilin1, Plekha5, Dpf3, Itgb5,
Arhgap24, Gstm2, Terf2, H2-T11-ps, Parva, Esrra, Tmem72, Fgfr1, Dcdc2a, Cideb, Adcy1, Calm2, Csnk1a1, Cd55b, Nr1h4, Foxc2, Elavl1, Amph, Lrrk2, Npy, Fgfbp1, Rhpn1, Lef1, Nebl, Vangl2,
Eda2r, Sgip1, Nphs2, Optn, Gsn, Epas1, Abr, Retreg1, Cyp1b1, Gsx1, Cap2, Vegfa, Mafb, Trp53bp2, Fhod1, Pcdh9, Ptp4a3, Npnt, Cdc14a, Cited2, Efnb2, Magi2, Synpo, Stc2, Gas1,
Efnb1, Hmgn1, Pcp4, Pax8, Vim, Rora, Stac2, Nek1, Inpp4a, Cxcl12, Krt7, Tmod3, Itga3, Lhx1, Tcf21, Arl5a, Dpep1, Edaradd, Loxl2, Slc32a1, Gja3, Ngfr, App, Eya4, Foxd1,
Chrnb2, Eci2, Kank1, Clic5, Mapt, Tgfb2, Mpp3, P3h2, Kremen1, Col4a5, Ptpro, Rela, Gpd1, Sncaip, Tjp1, Adamts5, Pacsin2, Kmt2e, Ano1, Crim1, Trib2, Col18a1, Tdrd5, Pi15, Baz2a,
Pgrmc1, Ltbp1, Lrrn2, Limk1, Hapln1, Sema5a
